# Sleeplessness

Organism: Homo sapiens
Source: Enrichr library MAGMA Drugs and Diseases
Set type: genes mapped to variants associated with a trait
Resource: https://github.com/nybell/drugsets/tree/main/DATA/GENESETS

Genes (21):
- CYP1A2 (cytochrome P450 family 1 subfamily A member 2)
- DRD1 (dopamine receptor D1)
- DRD5 (dopamine receptor D5)
- EHMT2 (euchromatic histone lysine methyltransferase 2)
- HTR1A (5-hydroxytryptamine receptor 1A)
- HTR1B (5-hydroxytryptamine receptor 1B)
- HTR1D (5-hydroxytryptamine receptor 1D)
- HTR1E (5-hydroxytryptamine receptor 1E)
- HTR1F (5-hydroxytryptamine receptor 1F)
- HTR2A (5-hydroxytryptamine receptor 2A)
- HTR2B (5-hydroxytryptamine receptor 2B)
- HTR2C (5-hydroxytryptamine receptor 2C)
- HTR3A (5-hydroxytryptamine receptor 3A)
- HTR3B (5-hydroxytryptamine receptor 3B)
- HTR4 (5-hydroxytryptamine receptor 4)
- HTR5A (5-hydroxytryptamine receptor 5A)
- HTR6 (5-hydroxytryptamine receptor 6)
- HTR7 (5-hydroxytryptamine receptor 7)
- KAT2A (lysine acetyltransferase 2A)
- SLC36A1 (solute carrier family 36 member 1)
- TSHR (thyroid stimulating hormone receptor)
